Organism: Homo sapiens
Source: Rat Genome Database disease ontology annotations
Evidence codes: IAGP association of genotype and phenotype

Genes annotated directly (1):
- KRT16 (keratin 16): IAGP from ClinVar; IAGP from OMIM; IAGP from ClinVar PMID:22336941; 4 more

Disease: Pachyonychia Congenita 1
Identifier: DOID:9008242
Synonyms: Jadassohn-Lewandowski Syndrome (Pc-1); Jadassohn-Lewandowsky Syndrome; pachyonychia congenita, Jadassohn-Lewandowsky type; Pachyonychia Congenita Tarda, Type 1; Pachyonychia Congenita Type 1; PC1
Parent terms: is a pachyonychia congenita
